# GOBP_REGULATION_OF_GLUCAGON_SECRETION

Organism: Homo sapiens
Source: MSigDB 2026.2.Hs, GO biological process

regulation of glucagon secretion

Members (8):
SYT7, CARTPT, SRRM3, PASK, IL6, AIMP1, LEP, FFAR4

Exact source: GO:0070092
